GO term: superoxide metabolic process
Species: Escherichia coli K-12
Database: Gene Ontology annotations
Description: The chemical reactions and pathways involving superoxide, the superoxide anion O2- (superoxide free radical), or any compound containing this species.
Identifier: GO:0006801
Synonyms: oxygen free radical metabolic process; oxygen free radical metabolism; superoxide free radical metabolic process; superoxide free radical metabolism; superoxide metabolism
Parent terms: is a reactive oxygen species metabolic process
Child terms with annotated genes: removal of superoxide radicals (5)
Aspect: biological process
Evidence codes: IDA direct assay; IEA electronic annotation; IMP mutant phenotype

Genes annotated directly (3):
- sodA (superoxide dismutase (Mn)): acts upstream of or within, IDA PMID:4196244 | involved in, IEA
- sodB (superoxide dismutase (Fe)): acts upstream of or within, IDA PMID:1447175; IMP PMID:3022287 | involved in, IEA
- sodC (superoxide dismutase (Cu-Zn)): acts upstream of or within, IDA PMID:8791100 | involved in, IEA

Further genes annotated to more specific terms (2):
trxB, cybB
